Organism: Homo sapiens
Source: Harmonizome dataset PFOCR Pathway Figure Associations 2023
Set type: pathway

Genes (23):
PFKFB3 PKLR GAPDH ACYP2 PGAM2 PFKM FBP2 ACYP1 ALDOC ALDOB G6PC1 GCK PFKL ENO1 FBP1 PGK1 PGK2 ENO2 TPI1 PFKP ALDOA PGAM1 GPI

Gene list: PMC2673422__F6
Hypoxia-invoked response of the glycolysis gene network (Pathway Figure Optical Character Recognition, )
Study: PMC2673422
Link: https://pfocr.wikipathways.org/figures/PMC2673422__F6.html
